Compounds and their targets, DGIdb
Organism: Homo sapiens
Each line gives the genes, then the name.

PRMT5 (inhibitor; ChEMBL, TTD) -> PEMRAMETOSTAT
PRMT5 (inhibitor; GuideToPharmacology) -> LLY-283
PRMT5 (inhibitor; GuideToPharmacology) -> ONAMETOSTAT
PRMT5 (inhibitor; GuideToPharmacology) -> PF-06939999
PRMT5 (inhibitor; GuideToPharmacology) -> EPZ015666
PRMT5 (inhibitor; GuideToPharmacology) -> GSK591
PRMT5 (inhibitor; GuideToPharmacology) -> MRTX1719
PRMT5 (inhibitor; GuideToPharmacology) -> CMP5 [PMID: 25742700]
PRMT6 (inhibitor; GuideToPharmacology) -> EPZ020411
PRMT6 (inhibitor; GuideToPharmacology) -> SGC6870
PRMT7 (inhibitor; GuideToPharmacology); PRMT5 (inhibitor; GuideToPharmacology) -> DS-437
PROC (TEND, TTD, TdgClinicalTrial) -> SODIUM TETRADECYL SULFATE
PROC (TTD) -> 3K3A-ACTIVATED PROTEIN C
PROC (inhibitor; GuideToPharmacology) -> COMPOUND 37 [PMID: 24418773]
PROCR (TdgClinicalTrial) -> GED-APC
PROKR1 (TTD) -> US9475795, 19
PROKR1 (TTD) -> US9475795, 80
PROKR1 (TTD) -> US9475795, 89
PROKR1 (TTD) -> ZINC19658740
PROKR1 (agonist; GuideToPharmacology) -> IS1
PROKR1 (agonist; GuideToPharmacology) -> IS20
PROKR1 (agonist; GuideToPharmacology); PROKR2 (agonist; GuideToPharmacology) -> MIT1
PROKR1 (agonist; GuideToPharmacology); PROKR2 (agonist; GuideToPharmacology) -> [125I]BH-MIT1
PROKR1 (inhibitor; GuideToPharmacology) -> TRIAZINE COMPOUND PC7
PROKR2 (agonist; GuideToPharmacology); PROKR1 (agonist; GuideToPharmacology) -> PROKINETICIN-1
PROKR2 (agonist; GuideToPharmacology); PROKR1 (agonist; GuideToPharmacology) -> PROKINETICIN-2
PROKR2 (agonist; GuideToPharmacology); PROKR1 (agonist; GuideToPharmacology) -> PROKINETICIN-2β
PROKR2 (inhibitor; GuideToPharmacology) -> PKR-A
PROKR2 (inhibitor; GuideToPharmacology); PROKR1 (inhibitor; GuideToPharmacology) -> TRIAZINE COMPOUND PC1
PROKR2 (inhibitor; GuideToPharmacology); PROKR1 (inhibitor; GuideToPharmacology) -> TRIAZINE COMPOUND PC10
PROM1 (TTD) -> ICT-121 DENDRITIC CELL VACCINE
PROM1 (TTD) -> Anti-CD133-CAR vector-transduced T cells
PROM1 (TTD) -> CAR-T cells targeting CD133
PROS1 (PharmGKB); SERPINC1 (PharmGKB); PROC (PharmGKB) -> estradiol / progesterone
PRSS1 (TTD) -> ALPHA-1-PROTEINASE INHIBITOR HUMAN
PRSS1 (inhibitor; GuideToPharmacology); ACR (inhibitor; GuideToPharmacology) -> COMPOUND 9 [PMID: 3514912]
PRSS3 (DTC); PRSS1 (DTC); PRSS2 (DTC) -> CYANOPEPTOLIN S
PRSS3 (DTC); PRSS2 (DTC); PRSS1 (DTC) -> CYANOPEPTOLIN SS
PRSS3 (inhibitor; GuideToPharmacology) -> BPTI-K15R/R17G
PRSS8 (inhibitor; GuideToPharmacology) -> B3C
